Organism: Homo sapiens
Source: TFLink, small- and large-scale evidence (part 1 of 2)

Targets (5520):
CST5, STK38L, TULP2, TTC28, SNRPC, LSM10, SLC27A1, PATZ1, ADPGK, PLS1, PSMD7, DNAJC9, BLCAP, TIMM50, KANSL1L, SOCS7, MYL6, ATP8B1, DOK4, BAHCC1, XPNPEP1, PIGV, RHOG, GOLT1A, MRPS10,
CNNM4, SNRPE, BPTF, PTPA, AHCTF1, JMJD1C, RPS24, RBM34, TWSG1, SLC25A42, SCAPER, CMTR2, RHOB, FOXJ3, LSM2, MMS22L, PET100, ZNF217, ZNF766, DNAAF5, CMTR1, APBB2, GRPEL2, PMS2, DSG2,
AMPD2, C5orf15, CLIC1, CD22, CBX1, NHSL1, COG8, TMEM263, PSMD12, ATG9A, NDUFAF6, TRIM23, SAP30, RNF103, SCG2, KPNA4, HMGN4, SAE1, ARL6IP6, YY1AP1, STARD10, RB1CC1, GORAB, ALG10, RPS16,
RNF146, PCYT1A, NR1D1, ZNF484, ZMPSTE24, PUS7L, SHISA5, SNRNP27, C2orf68, PLXNB2, FAM133B, C1QTNF6, ALDOA, ZNF546, HS1BP3, BICRAL, TPD52L1, GLRX, DAPK2, NUP188, VARS1, VPS29, ATP5MC2, PLXDC1, TMEM41A,
FKBP1A, GCN1, GARNL3, C8orf82, RTKN2, FN3K, BAP18, TXNDC15, ZNF548, SVOP, AIP, ATF1, PON3, OCEL1, ITPR1, RUNDC3B, TMEM63B, PCBD2, ATP2A2, TOMM6, ASGR1, CD74, MSL2, DTD1, TMSB10,
TIMM44, QSOX1, CRTC2, TBC1D10B, TBPL1, ETV4, RAB5IF, APOBEC3C, APLP2, CADPS2, PRSS48, OPA1, THUMPD1, PPIL2, KIF2A, MRPL13, ADO, C2orf78, ZNF304, ADHFE1, RNF20, NOL12, GDF15, ACSM2B, PUM2,
FAM135B, PRLR, S100P, VCF1, LMNTD2, DYNC2LI1, CTSB, MOCOS, ATP5MJ, NCKIPSD, ALDH3B1, CHKB-CPT1B, RPL27, TDRD10, ATOSA, ORC3, CNPY4, EP400P1, GPSM2, CHPT1, FIRRM, GDAP2, ZNF774, KCNQ2, USP53,
FBXO43, AP3B2, MAPK14, RPL11, FIS1, ZC3H14, ELAC1, CD46, STOM, SNAPC1, C1orf35, STARD6, NAA35, MYH10, WTAP, VPS11, GTPBP2, SLC2A4, TECPR2, PRPF40B, ATP6V1G2, NCDN, C6orf120, DMKN, ALG5,
RWDD3, GSE1, STX10, BLOC1S5, MED9, ARPP19, SLC2A6, KLF16, TMA16, CTDSP1, NIBAN3, DNLZ, TEAD4, IL17RD, JAK3, HPN, AKAP3, CNDP2, ZC3H12D, VPS4A, SET, PRDX6, ZNF800, GDPD2, NKAIN4,
BBX, LRRC8A, EZR, GUCD1, MRPL33, ACY3, GPX3, COMT, MAP2K4, GFM1, LEMD2, TRNAU1AP, TMEM63A, MLST8, CCDC40, MTERF4, IGHMBP2, MED22, ABCD3, DSTYK, POLR3D, TTPAL, GLIPR1L1, CDH24, CCNT2,
BCKDK, HCAR3, PPP1R3G, SPAG8, MYCBP2, EIF6, LIG1, SP5, LAP3, HERC1, IPO4, ZBTB14, SP9, CRLF1, RNF38, CCDC117, KCTD5, H2AC11, GOLGA8A, FLNA, KCNIP2, TMC6, VWA5B2, CCDC159, SYN3,
ANG, TLCD1, HRH3, DBNDD1, GGA2, TNS1, TMEM129, DALRD3, ANKRD28, KHSRP, NFXL1, GATD3B, RABGGTB, ISM1, RHOJ, TPRA1, PURA, NBPF15, IGF2BP3, FAAP24, RHOT1, SLC48A1, BAZ2A, BMPR2, MED1,
METAP1, LRCH3, SPACA5, PDE12, RAD9A, DHX37, RPS2, LONRF3, ZNG1F, LEMD3, FAM241B, MTG2, PGD, PRMT1, RDH11, HINT3, SDK2, ONECUT2, P3H1, EAPP, ARHGAP21, CARD19, ZMYND8, SERP1, CDADC1,
PIGS, IRF2BP2, TSG101, ASPH, TELO2, PPFIA4, CCDC57, ZNF23, MAPT, ANKRD13A, NANS, SLC47A2, FAM151A, BACH1, ODF2, PEX11G, HTRA2, ZC3H13, PGK1, RBM12, ZSCAN31, WSB2, RPL13A, ERMAP, REG4,
THAP3, CFAP298-TCP10L, GCFC2, UTP11, PRELID2, ACAT1, TJP3, VIP, ANKRD17, CSNK1A1, AKAP19, ZNF189, ARHGAP45, OFD1, ATP23, ITGA10, ALDH4A1, IL1R1, VPS50, NAV2, NDUFC2, CSTF3, RMC1, KDM1A, TWF2,
ZNF267, PTP4A2, CISD1, SDE2, UNC50, ATG12, PPFIA3, KRT18, ZC3HC1, RTEL1-TNFRSF6B, RPH3AL, SAYSD1, WEE1, PES1, PRXL2A, TSSK3, CTXN2, CST9, LHPP, APOB, CTU2, NUS1, FANCE, CNTN2, SERPINA12,
LHX6, TRMT1, HGD, ERCC1, GXYLT1, SLC1A4, TAB1, THSD4, ID2, TP53I11, SLC35B3, C22orf46P, PTP4A1, TMEM123, IPO11, KLHL27, FXYD6, VWA7, LEFTY1, ZNF408, SOS1, C2CD2, PLCD3, CCL20, MAP2K1,
MEA1, PPP1CC, TSC1, SIRT1, MLLT6, RAD52, ARTN, HEATR1, PDXK, KCTD2, FAM149B1, PRSS23, ZNF142, CAD, LYRM4, PECR, TMEM169, ECI1, ZNF121, UNG, SHMT1, SPINDOC, NUDT2, CPNE1, SACM1L,
IRAK1BP1, SAP18, LRTOMT, ABCD4, DOK6, SPATA2L, BIN1, PGC, CNIH2, MAFF, ENY2, CBL, TLE2, MAN1A2, RETREG2, FLRT3, INAFM1, TOP2B, NECAB3, EVL, ZNHIT1, GRIN1, PDCD2L, ZNF84, TUFT1,
FLT3LG, B4GALT7, SULF2, RNF220, CRLS1, CDKL3, AAR2, BRD10, CCDC9, RPL36A-HNRNPH2, TUBGCP6, ABRAXAS2, GDE1, BRMS1, HAUS3, RAD23B, TRAPPC6B, USP15, AGPS, ZBED8, SFI1, EDC3, KCTD6, TMUB2, FOXK2,
CDC42EP1, PPIB, PPIL4, DNAH2, MAPK13, PDPR, LCORL, USP43, MAP3K13, HMGN3, RAD51AP1, IPO13, FDFT1, MYBBP1A, PDIA5, C12orf43, ST7, ARMC8, EIF4EBP2, IGF2R, CALCOCO1, PABPC1, GHDC, MCM6, ZBTB45,
XRCC5, RPRD1B, CLN6, SNAP47, NUCKS1, SPECC1L, PCYOX1L, SSBP1, NECTIN2, TAF10, USP7, OXTR, MRPS25, ADSS2, KICS2, CRIM1, PLAG1, MFN2, NUFIP1, MTFR1L, ZNF575, ANKRD46, NUP205, NAPB, TSNAX,
REPIN1, PTGR2, OXSM, NPC1, TTC7A, PRCP, RNF122, MCMBP, ENKUR, NEMP1, RAB8A, EXOSC1, IKBKG, ATG4B, SRSF4, USP54, NCBP2, TRPT1, NDUFB3, PGM2, MRFAP1, HUWE1, BRPF3, PDXDC1, MAP3K2,
LCLAT1, EBAG9, PIKFYVE, MAT2A, SELENOW, VKORC1, TIAL1, COMMD10, BBS2, LARP4, HAS2, IST1, ZNF319, RNF43, TMEM33, SPEF1, EDA2R, GSTCD, ANO10, DCPH1, ANKHD1-EIF4EBP3, TCIRG1, ELL2, MAGOHB, EXOSC6,
CSNK1D, HAAO, SPEG, RFFL, TRIM33, FAM228B, RP9, ACOX1, PHF23, CACFD1, SRP68, USB1, ZNF664, RABGGTA, TMEM150B, STX4, ZC3H12A, VASN, BANF1, TAX1BP1, DROSHA, LEPROT, LEPR, DXO, LSM11,
CFAP96, RPL18, ADD1, GK5, RAD17, FERRY3, DHX9, RBM45, KCNC1, ZBTB7A, WASHC2C, SLC25A25, NUP54, STC2, LRRC49, ADAMTSL4, FTH1, ARPC3, CCDC183, CTBS, SFXN2, ANKAR, DDX17, ZNF331, ITPRID2,
NMT1, VPS35L, MARCKSL1, HBP1, AGT, PEDS1, TSTD2, MRPL39, ERVK3-1, NID1, FBXO6, TTC21A, ARHGAP12, ASTL, SYN1, ZC3H11A, MAP3K7, KIF18B, ZNF790, TTC19, SHH, ACLY, SFSWAP, TRAPPC10, TOP3B,
TIGD1, FAM234B, DRC7, PLPPR1, CIP2A, PTCD1, ST3GAL1, SGMS1, CALM2, RAB8B, TREX1, DOCK4, NDUFA12, DNAAF19, ATP5MF, PDE4C, EXO1, SEH1L, AGBL5, ADAT2, HM13, RPRD1A, DNAAF11, ENTPD6, BCKDHB,
BICRA, RBIS, TAF9, TRIM44, KIAA1586, EXOSC3, ABCC3, TNFRSF21, GID8, NCBP3, MTNAP1, ZMAT1, PTPRS, ARMC9, KHDRBS1, DHRS2, WIPI2, CASP9, PPT1, SMU1, ATP6V0D1, SF1, APOE, TRIM67, PEX11B,
RPRM, CHPF2, VGF, P2RX7, RAP2A, TTC9C, DIS3L2, NOSIP, RERE, SECTM1, SLBP, ESYT1, UIMC1, MTHFS, RPP21, NAGPA, CCDC126, FDXACB1, IDI1, UBAP2L, SLC60A2, POU6F1, NRP1, SLC17A2, MAP4K5,
DNPH1, ZFP36L1, SMIM5, EHBP1, PRPF38A, C20orf203, PHF11, KIF20B, KLB, MRPS31, EIF2AK1, WASHC5, HPCAL1, ZNF354B, MRM1, ACVR2A, EXD2, SAPCD2, GAPVD1, TAOK2, LRATD2, SERINC1, NPR1, JMJD7, GPKOW,
POLR1F, FDXR, KRI1, ARHGEF19, MRPL52, NR2F2, MCM2, DDIAS, GOT2, PITPNC1, DRC4, ADSS1, RTL10, FBXL9P, IDE, BAD, LMNB2, DPEP1, NDUFS2, TIMM23, AEN, MAPK1, ST3GAL6, ZNF843, ZNF581,
ZHX1, SPPL3, UFSP2, SPAG9, CLK3, MAVS, FANCL, NUDT16, NCAPG, HLA-DMA, RNF26, SEMA3B, FAU, LEO1, TAOK1, ZCCHC9, NEDD8, UCKL1, NUP214, NAF1, KPNA5, RPL36, TSEN15, RAG1, MORF4L2,
PPP1R15A, POLR3B, PDZD8, ZCCHC4, ZDHHC8, TANGO6, MAPK1IP1L, IQGAP2, RPS6KA1, ZNF519, CCDC88B, FLII, RPA2, GMPR2, PDRG1, CEMP1, CCDC122, GPN3, MED18, PKIB, YOD1, IRAK4, EIF2A, WDFY2, MTX2,
CCND3, SETD3, DHRS12, ITPR3, EAF2, POLR2A, ARHGDIA, ZFC3H1, DRAM2, SEZ6, CHMP1B, BCAR1, CANX, DNASE1L1, HSPA1B, BDH1, TRMT61B, SLC25A44, ZBED8L, PPM1A, SEC22B, SEMA4B, RFNG, TTF1, RNH1,
MTERF1, SH3BP2, SRGAP3, USP8, SLC49A4, CDK19, ZNHIT2, NOP53, CCAR2, SH3D19, ANKRD36B, MIGA1, VOPP1, ADCY9, EHD2, TOR2A, PIP4K2C, TLL2, TEPSIN, GORASP1, RNF24, LAMP1, TXLNA, LAMTOR5, ALG8,
HOXC10, COPS4, MBTPS1, KYNU, GTPBP1, DCHS2, UBE4A, FANCC, AIDA, GREB1, EXOC4, PSMD9, NEDD1, GLOD4, VPS35, ENAH, SLC23A1, DBI, PAQR4, LRRC1, NIPSNAP2, WDR90, TAF4, SLC35F5, CUEDC1,
CPOX, LPIN1, PDAP1, CENPA, SRBD1, NSMAF, RMI2, DPP9, APC, SLC13A3, PRELID3A, WDR55, MRPL15, EVA1B, BCAM, ARIH1, BTAF1, TRMT10B, LRRC23, ACSF3, ZFP30, ZNF256, TPK1, TAF12, H3-3A,
SHC2, CHTF8, ZNF213, HS3ST2, RC3H2, HIF1A, MCCC1, ZMYM4, FGF22, PARD6B, REV1, ATXN2L, LRRC40, WWC1, SETD5, LOX, SRM, SLC5A2, RHBDF2, SDC2, GPC6, THOC6, KMT2D, FBXO46, NTPCR,
ZNF391, DYM, ADAM11, ZUP1, C1orf174, DPYSL2, TMEM245, TM4SF5, PIAS3, ALKBH2, PSMD5, TRIM52, MIS12, SYT7, KCNAB2, AFP, ZFP62, ZNF148, ANGEL1, TTC3, NAE1, TMEM141, TFDP2, RPS13, ZNFX1,
DHODH, HTR1A, IL17D, CDCA8, AP3D1, ZDHHC5, CCDC163, RPL30, PHB2, ING1, TRMT13, KCTD19, ZFR2, RPL24, DENND3, ZNF740, RCAN3, MISP3, COPS8, WDR18, DNASE1, GOSR1, PPP4R2, ZBTB25, ARID1B,
KBTBD3, DHX40, ZNF318, ESCO2, MRPS5, ARHGAP33, FAM20A, COPB1, EVA1A, HSPA1L, SPG21, SNX10, TJP1, SMG7, KIF16B, ZNF233, TRMT10C, METTL16, ETHE1, ATF6, ZFAND2B, NLRC5, LRP6, ELL, USP4,
PRIMA1, PSMB7, B4GALNT1, L2HGDH, GPER1, VEGFB, PISD, CDR2L, CDK2AP1, N4BP2L1, PPP1R3E, CALM3, MEGF9, TBC1D19, RPS18, EBNA1BP2, PAFAH1B3, TMEM198, MCL1, RNF123, TMEM86B, DUSP11, DPAGT1, ACE2, ACAD9,
SEPTIN9, FAM216A, DHX8, MAZ, TRDMT1, UBE2Z, PAFAH1B2, JADE1, MORF4L1, PIGL, R3HDM2, TMEM97, SP6, POP4, AGL, DTNBP1, DZIP3, PPP1R3C, TLE1, RCL1, LRRC27, TEX14, SLC39A13, GINS1, IMP4,
MESD, RWDD2B, TSR3, TMC8, DLX2, VTA1, MMP17, MBTPS2, PRR7, TBK1, MAPK8IP1, NT5C3A, TPRG1L, SERPINA10, SNRPD1, RPH3A, ZZEF1, PCMT1, FGFR1, ATG13, PDP1, CHN1, WDR36, TBC1D15, NUDT13,
SLCO4C1, SCAF11, ABR, RUSF1, NISCH, DNAJC10, PARP1, RPS20, PANK3, NBN, PGF, TMEM268, RTN4RL1, ZFPL1, SF3A2, DLK1, ZNF280D, RSU1, RAB32, STARD13, CCDC107, PUS3, ALDOC, RPL36A, SYP,
SIRT7, NGRN, EOGT, DDX51, XPOT, CNTD1, PIP5KL1, HSPBAP1, CNOT7, MRPS34, RGP1, CRELD2, NCOR1, RPL17, PXDC1, TPP1, CTTNBP2NL, RRM2B, ZNF326, TAF1, DVL3, COX4I1, CT62, DMGDH, MPHOSPH10,
PRADC1, MED24, ACACA, ZHX3, CAT, RNF19B, SYNM, CYP2U1, SLC26A2, PRKCZ, S100PBP, PA2G4, MDH1, USP39, LACTB, PIH1D1, PGS1, SMARCD1, DNAJC7, TBCB, SWAP70, HNRNPUL2, ZDHHC6, OCLN, UBE2R2,
HTR5A, ADAM17, FAN1, LIN9, REEP4, MIA2, DHCR24, EOLA1, FBXL5, MKKS, PHKB, FAAP20, RPN2, GRAMD1A, TMEM161A, ARL8B, MATK, PLEKHG6, RNF166, MED4, TXNDC9, ANXA2R, TNFRSF10C, MGME1, SYNGR4,
SRP19, CCDC149, SELENOO, ABHD12, PTPN6, DNAH14, SUMO1, METTL15, CBFA2T2, TOMM22, IRF2BPL, PARL, NUBPL, BAMBI, PALB2, DOP1B, SLC37A3, MYD88, C22orf39, ENO1, RBPJ, COA5, CEP164, SKIC8, POLR3G,
RESF1, DNER, ZNF514, CENPM, MAP1S, TMEM191B, NFIA, TCEA1, INSIG2, BTBD10, S100A6, PDZD9, RING1, MYO1B, SCP2, NUDT7, CTNNBL1, PPM1N, AIRIM, TAF6, VAMP8, ZGPAT, COX10, ITGA3, DNAJB1,
SNX11, SLC9B1, MAP2K3, CLP1, ITGA2, FBF1, TSPAN31, NFE2L1, ZNF274, PMPCA, HSF2BP, SPATA33, C7orf25, TBCCD1, NGDN, KCNS2, POLE2, JADE2, SLC17A6, AKAP1, MYO15A, CZIB, PPIA, NDUFAF2, CHPF,
POM121, POU4F1, ZNF614, ALDH1A2, SYT12, CSAD, SLC4A11, ELOVL3, ZBTB18, APOBEC3D, C15orf61, GVQW3, SUGCT, PBLD, POLH, SMIM26, GPR176, SREK1, NIF3L1, PTK7, ZNF554, THAP11, DHX16, ETV2, ARRB1,
EMC6, SPATA20, COASY, THAP5, HNRNPF, EIF4E2, MEX3D, RMND1, PHETA1, CYB5D2, TXNIP, FTCDNL1, UBR2, RAB30, WRNIP1, SPATA13, JKAMP, MAP4K1, PSAT1, STK17A, BRCA1, SSC4D, EEPD1, SUMO2, GSTK1,
HEXIM2, ELP1, PIGU, LRRC36, LBX2, GATA4, RAB5B, ADPRS, POM121L2, GOLGA7B, PUS7, ZNF562, ZC3H4, ZNF837, ECD, ZNF286B, NUMA1, MAP2K2, CD247, DNAJC12, ZC3H10, RPS7, ZNF165, UCHL3, MCM4,
DUSP3, ANKRD20A4P, DAB1, RBM48, STRN, CARS2, HNRNPAB, ERCC8, PPP1R8, CNIH3, CEP20, NUCB1, UFSP1, NUFIP2, OSBPL2, CARNMT1, BRWD1, SLC16A10, KTI12, HEY2, COMMD4, DYNC1H1, NCR3LG1, RBM5, EBI3,
TM9SF4, EMG1, LUC7L2, INTS1, ZNG1E, MGAT1, PARM1, RIOX1, BATF2, NIPA2, UNC45A, DDB2, HDAC4, TASP1, MT1G, RUMY1, NSMCE4A, S100A2, IMPA1, CUTC, USP3, UBE2G2, NRL, AMDHD1, MID1IP1,
ACVR1, THOC3, C1D, PPIL3, IER3IP1, RNASE4, PIDD1, CCDC134, SERPINA11, CFAP126, XPO5, C2orf76, MFGE8, SPRING, SLC35B2, LMNA, SLC25A16, FUCA1, CLK2, CCND1, TRIM65, ODC1, NXN, DHX15, PPCDC,
PRDX2, CCDC174, HS6ST1, C19orf53, CASP8, STYX, AK6, SIGMAR1, SLC49A3, PHTF1, SCG3, LIG4, VCPKMT, RAP1GAP, ZNF185, TXNRD2, ELP5, LDB1, UBE2T, POT1, SEC13, FMR1, DIP2C-AS1, SYT14, ABCB4,
RPL22, GAS2L3, TKFC, RGS3, CREB1, ZNF284, STK3, VASP, RARS1, CHMP4B, MEX3C, TAFA4, KIFAP3, MTFMT, TMEM167B, SNX13, GNA12, CYC1, ZFP90, COL6A1, EOLA2, ULK4, PCED1A, MAPK11, TESC,
SREBF2, PSMC1, BPHL, ACAD8, CPEB4, ZNF775, BSDC1, ZNF778, POMZP3, NYAP1, PRR14, SRSF6, GPAA1, RANBP1, SMPD2, PRELID1, PC, POLR2J3, DLL1, MCAT, NAA20, ANAPC16, RAB11B, TRRAP, KYAT1,
ZNF865, TGIF2, ABHD14B, ASB6, PHF1, RCC1, QTGAL, CACUL1, ZNF721, DLG2, ZNF76, MED23, SH3BP1, PTDSS1, CDC25B, DYNLL1, RP2, RBM15B, NDRG3, UGGT1, CPSF3, OSBP, BCAP31, TLE4, GALNT13,
MTO1, POLR3A, IFT122, ZNF555, PROZ, CERS4, KIFC3, MYOF, PRXL2B, TFDP1, CSTF1, RUFY4, USP2, TACC1, MCM10, PLK1, MMACHC, DDX18, KIAA2013, ATF7-NPFF, ZNF488, POLM, RAD54L, EPB41, ENKD1,
NEIL1, TMED10, ARRDC3, TRAPPC4, ZNF649, DRAP1, PAM16, ZNF420, RHEBL1, SLC41A1, TMCO6, CCDC71, C14orf119, ZMYND11, DIDO1, CFAP20, SLC39A11, FAM187A, MAPKAP1, PLA2G4B, DNAJB11, EIF3E, SDF4, HSPA2, ATP2B1,
SLC35D4, RBAK, ARHGEF12, DKKL1, VEGFA, CREB3, FAM131A, FKBP2, GPSM1, ZNF101, PPIH, BMPR1A, PIK3R4, PAM, TNS2, EIF4B, L3MBTL1, LRIF1, PIM3, PLD6, HSD17B14, RRBP1, FIZ1, MRPS2, EPS15,
ATP5MF-PTCD1, TBCE, SERPINF1, MRPL27, EPS15L1, POLQ, ARFGAP1, ACTR5, NANOS1, PHRF1, RPS5, XBP1, TIMMDC1, TEAD3, SLC15A4, LRRC37B, SMURF2, HLF, NAA25, DENND1C, ZBED6, RAD51C, FAM117A, PEX6, ACTR3C,
DLST, MGAT2, NINJ2, KDM4B, MAN2A2, LRMDA, SLC45A4, UBXN2B, LPAR6, PRKD2, NFKBID, DGCR6L, FAH, ZNF112, TMEM212, ANAPC13, BIN3, UQCR11, MISFA, UBASH3B, ALOXE3, CSMD3, GRIA2, CHRNA4, GPHRA,
GALNT4, CALM1, SPTB, ZNF613, CDK5RAP1, ADIPOR2, GPCPD1, FDX2, IARS1, CSTPP1, EFEMP2, FBXO45, GABPA, SLX4IP, TMX1, TBX21, MFAP1, GRAMD2B, SMOX, PCLO, LAMTOR2, KBTBD4, RHBDD1, FRS3, YAP1,
FEZ1, SMOC1, BIRC3, OGDHL, MRPS16, C2CD4A, TUBG1, NABP2, MT2A, BZW1, EXOC2, DUSP7, COX7A2L, MNMIP1, BHLHE40, ANKRD40, C15orf40, SLC18B1, BCL2L12, FAM237A, PTGES3L, NMNAT1, TAPBP, PFKFB2, IDH3B,
ZNF776, RHEB, TAF8, PRR5, ISCA1, ATRAID, DTD2, PIEZO2, RPL4, IKZF3, EML1, NAGK, TRAPPC2, CLPTM1, PLOD3, MICU3, SF3B6, RPS27, GLMP, JAML, CREBRF, CHMP2B, ADGRL1, ANGPTL8, TDP2,
INO80B, GTPBP6, TRAPPC2B, ANKHD1, SLC22A5, PLEKHH1, ATM, WDFY1, UTP3, WDR82, RPL31, TTL, EPHX2, ITGB2, RLIM, TPD52L2, CATSPERG, SYNDIG1L, ARRDC2, POLR1H, ACSL3, SPMIP6, PTPN4, CLSTN3, FOSL1,
C12orf57, RAB43, NF2, TMEM183A, NTAQ1, R3HCC1, SPIN2B, PPM1G, ESD, SLC37A2, PET117, GTPBP8, CRBN, PXK, RPL27A, SVBP, KMT2E, ZSCAN12, URI1, PTPN23, MCM9, CCDC12, NOXA1, IRF9, CCDC74B,
MCEE, BACE1, VPS13B, KIF3B, MAN2C1, USF2, SMAD7, PDLIM7, PCGF6, EXOSC2, NICOL1, CGRRF1, POLD4, FAM3C, TAF3, CACNB1, SH3KBP1, HSF2, USP22, PGM2L1, FASTKD5, BTG3, SPG7, ESYT3, OTOP2,
PTBP1, RDH10, PELP1, MPV17L, HNRNPA3, TCF4, ACOT8, RNF128, GTF2H1, NOMO1, ADAT3, VRK1, TPI1, AKT1, SLC39A3, KIF22, PPP1R9A, NT5DC2, MTCH2, B4GAT1, MARS2, RADIL, MISO1, RNPS1, ABHD16A,
GGT7, RMND5B, DCP1A, RND2, ZNF417, MYO1E, HDAC5, FLYWCH1, ZNF672, KCNK12, GTF2IRD1, NUF2, TAF15, TRPC4AP, AVPI1, PRMT6, HAVCR1, CTNNB1, PARP16, SERPINA1, GTF2H2C, PFDN4, LANCL1, MASP1, RPL7,
CCDC32, CCDC83, FHL2, IL18R1, RHBDD2, BCL3, FRAT2, AFDN, TXN, CDH23, NOL10, ATP1A1, PKLR, NSMF, RNGTT, TICRR, HOXC9, FBXL3, DCBLD1, NGLY1, SMC6, HSPA4, ATMIN, MTG1, MRPS24,
TXNDC5, ST6GAL1, CNIH4, GPR137, RUNDC3A, TMEM39A, WDR20, NBPF11, TOMM34, TECR, IGSF10, ZNF490, BRD9, IQSEC1, LRIG2, FUT8, PRKDC, MERTK, VPS13C, TATDN1, RPL22L1, UTRN, TSLIG3C, ASH2L, VARS2,
NELFCD, GLB1L, PNRC1, STAT1, XYLB, GBX2, KPNA6, EPRS1, GNAI2, MOV10L1, HP1BP3, ZNF596, RAB24, SLC44A1, SYPL1, DIS3, MLF2, MINDY3, HADHA, BACH2, SEC24A, STX8, PUS1, SLF2, ROBO4,
CACTIN, NOS3, MTERF3, XKR9, LRP3, DHRS13, GFI1, PSMD3, ABI2, IER5L, PHF19, PYY, PFN2, TMEM37, PCDHGA10, S100A16, ZNF573, ATP6V1E1, DNA2, NDUFA8, GGH, APBA1, SPTBN1, ENO3, CCT7,
SIPA1, OTUD3, ERV3-1, BAG2, ZNF587B, CCDC7, CLPB, CERK, THAP4, TENT5B, CENPB, TRIM36, PSMD2, GADD45A, CCDC121, TRIB1, CDC6, HOATZ, METAP2, POLL, NAA40, ADRA1D, MSL1, ZFAND2A, NAT9,
FASTKD4, LTO1, ACSS2, UBR5, VPS18, RGS14, ZNF567, ARMCX5, B2M, SNUPN, GIT2, PDF, ZNF3, ZNF561, SNX15, SCRT1, ZC3H8, ZNF787, MFAP3L, SMS, RIF1, DDAH1, MAPDA, GIT1, UBA52,
ACTN4, PPP2R1A, SCAND1, ZNF669, RILPL1, ZFTRAF1, PTCD2, TMPRSS9, C5orf34, GDAP1, ZNF644, NUP160, EIF2S2, NOMO3, FAF1, MYO15B, ANXA2, BCAT2, ZNF764, PRPF6, TMTC2, ELOVL1, ZNF813, GTPBP3, UBE2D1,
CSPP1, LIN7C, ZZZ3, RXFP4, EYS, PTBP3, ST6GALNAC6, SMAD3, HES4, CRYGC, PNPLA8, CKAP2L, BRMS1L, SPRYD4, MRPS27, LACTB2, MRPL12, KDM3B, ARL13B, PSMD1, LSM5, USP31, FNDC3A, SIVA1, PPP2R5E,
ZNF444, C11orf68, LRRFIP2, ZFP41, KRT8, ETFA, PLEC, TSNAX-DISC1, GALK1, RNF44, BCAS3, MND1, DGLUCY, DONSON, SELENBP1, PRUNE2, HINT1, KIF9, ISLR2, PRRC2A, NCBP2AS2, SPAG4, CAPN12, ZFYVE27, KRTDAP,
CLK1, GFOD1, SLC25A12, ASCC1, ARSB, UHRF1, PAN3, TMEM70, SENP3, ARPC5, TSPAN4, IGLV1-47, OIP5, ITCH, CEP76, TBX15, PSMC3, ARHGEF1, RBM12B, GLRX3, HSD17B10, MPPE1, HOXA5, PPP2R5C, SDK1,
COA3, SEC22A, CASC3, SCFD1, BLVRB, RNF111, TM7SF2, PLAGL2, SRSF2, CFDP1, RAB3GAP2, BUB3, QRICH1, G6PC3, CHID1, LSM4, ABITRAM, DBP, ARHGEF17, GRAMD4, HADHB, DVL2, GOLGA7, C2orf72, MZT2B,
ECPAS, CAMK1, PLK4, IPO8, METTL2A, C5orf22, VAMP4, ATP9B, TBL3, ZNF483, CCDC171, VCPIP1, CCDC86, INHBE, SUPT6H, DHPS, UBAP1L, NAGA, ZDHHC2, LYRM2, TFF3, DENND4C, ANKRD42, METTL18, POLD1,
USP14, MKNK1, PAFAH1B1, NAGS, RAE1, STK35, FASTKD1, TMEM18, SUB1, YPEL2, GCAT, TOPBP1, SNRNP40, PSORS1C1, GPR37L1, NBPF1, GPSM3, NIP7, ZNF281, TOP1, EML4, DENND5B, PCK2, ZFAT, ZNF30,
ZMYND12, COQ8A, DECR2, PRCC, PIP5K1C, ARHGEF2, UBE2I, PRRG2, CCDC92, IFRD1, RBM22, PIERCE2, DIP2A, TBCD, TBL2, SLC36A1, BROX, C1GALT1, LSAMP, SQLE, GAD1, RPS6KB2, MT-ND2, CKLF-CMTM1, STXBP1,
GPI, PPWD1, HMGXB4, RGS5, TTI1, SCAMP4, ACTB, PRP4K, HYAL1, ZNF396, SUCLA2, RUBCN, UBFD1, CCNJL, TSPAN1, PCGF2, DNASE2, UBE2K, METTL2B, SLC50A1, TTC23L, NEK8, MRPS21, DIABLO, SLC27A3,
SCYL1, SAT1, PLSCR1, ZNF69, SERPINE1, USP30, ZNF563, SACK1G, UPB1, TRPV2, RASGRF1, TATDN2, RETSAT, CTDNEP1, GLDC, IFT56, SRPK2, RYK, KLHL21, CHST13, CKLF, CEP295, ZNF317, FABP1, PSMA3,
IMPDH2, GALT, ADRM1, CES1, ZBTB5, ZNF253, TCFL5, MEAK7, ACP2, APOL3, ACAA1, TMEM105, GRK3, EXOG, UACA, ADRA1A, KLHDC9, RPS8, SYT11, GOLPH3, TIA1, MAX, KLHL20, SLCO4A1, C18orf54,
SRP9, PRIM1, P4HA1, SNTG1, SLC1A5, NDUFS5, POLD3, ATP13A4, CLN8, COX5B, LRRC37A3, PDCD7, TM4SF1, STYK1, RNFT2, RBM19, NDUFB9, FRS2, PEX3, GSDMD, CLASP1, TBL1X, CEP97, NOL3, PLEKHA3,
KRABD3, NDUFA10, DOCK5, CCDC177, NMRAL1, FGD4, ZNF432, DUSP16, H2AC20, SSR1, WDPCP, NOP56, SOWAHC, BRI3BP, GRM1, SLIRP, SLC39A10, RPS15A, MANF, KATNB1, SDHA, SLC25A36, BRF2, SUPT3H, SVIL,
MIS18A, TOPORS, KCNT1, ME2, TNKS, AARS2, GARS1, UTS2B, UBE3B, ZNF136, SPACA9, MTX3, SNF8, METTL26, PARN, ALYREF, YJU2, BRD3OS, C5AR1, MDM2, KLHDC2, FGGY, PRMT7, SP7, WAPL,
UBL5, FAM43B, TIMP2, GTSE1, RNF170, MAT1A, HPS3, ZNF696, RPS19, TAS1R1, VIL1, FN3KRP, CDK2, HSPE1-MOB4, PEAK3, MAFA, MYEF2, FZR1, SYBU, OSCP1, HNRNPH1, AK2, ATP6V0B, GEMIN7, SLC33A2,
HSD17B2, ZSCAN29, GRB7, COL27A1, SOX13, PLAUR, EXOC3L2, ARFGAP2, ADD3, SLC47A1, POR, SPRY4, WFDC3, RNF13, TUBA4A, H2BC15, PSMG3, RAVER2, SCAND3, SLC41A3, ZNF182, PRPSAP1, CALU, ZNF91, SPRED2,
RRM2, ARVCF, RPL17-C18orf32, CFLAR, ZNF467, SRSF10, GOLIM4, AP3S1, DEK, HNRNPUL2-BSCL2, OBSL1, EMC8, BAIAP2L2, DAB2IP, GARRE1, MARCHF8, ANGEL2, YME1L1, ZNF821, CCNE2, IRF2BP1, TRIP13, GATC, LSR, EVI5,
EEF2, MTMR14, RGL1, FKBP5, TMEM237, GPR39, ANKRD11, SNTB2, CBLN3, ITGB5, RNF227, PLCG2, SYT4, CYSRT1, GPX4, RABEP2, AHDC1, CHD8, TMEM59L, AGXT, RBM23, SMIM14, FKBP9, CEPT1, RARA,
CERS6, SLC35B1, CDIP1, DDX46, DDX31, HSPB7, IDH3A, KLHL18, SCARB1, RPS6, TRMT2A, MC5R, SELENOM, B9D1, FRA10AC1, ELF3, NDUFV2, MED10, PRRC2C, JAK2, DCDC2, NBAS, SNX3, PMEL, MRPL21,
BBS9, LONP2, BORCS7, MLLT10, ZCCHC17, GLCCI1, ERMARD, DEPP1, PUF60, UNC119B, AAAS, THNSL1, TK1, BTK, RPTOR, PARP10, ZCCHC7, SLC35A5, SMAD6, LGMN, CERS5, SEPTIN2, AFMID, CHD3, DISC1,
RORC, INO80D, HDLBP, SLC17A5, TTI2, PEX19, UNC93B1, CLDN14, MRM2, BRD2, TUBB, YTHDC2, TEF, GMPS, PRKRIP1, XRCC3, DNAJC8, ISG15, FMNL2, OSBPL3, CAAP1, NUDC, SOCS3, ZGRF1, FAM81A,
ORC6, RPP40, PCCB, NUP85, MTMR12, AKAP11, PNRC2, RRP8, NCBP1, SDHC, FBN3, NDUFS7, TRABD2B, TAF6L, NEDD8-MDP1, CARMIL2, SLC67A1-AS, CDCA5, LRRC59, TMED3, CTDSPL, OXR1, ATP1B1, NFKBIZ, NOL9,
DCAF16, ZNF433, APOC3, KCNC3, NPC2, UBA1, RNF157, TSPAN14, VHL, RBSN, ZNF549, FYTTD1, UBE2C, SEC31A, TNFAIP2, FYN, SNRNP70, CELSR1, GFOD2, UCP2, PSMB1, ACSM3, PPFIBP2, LYZ, TBL1XR1,
POLE, PACRG, PINX1, NAA60, CDKAL1, TPX2, CAMK2B, TMEM51, GCLM, RASD1, RIMOC1, DNAJB5, NEDD9, GEN1, PAPOLA, SMTN, IGLV6-57, STXBP5L, TMEM143, ZNF92, ZNF451, IFIT3, MTA1, SPSB2, WDR35,
NR2F6, TOP1MT, NPHP4, CD55, PLXNB1, PIP4K2B, UNC13A, ESPL1, LRP4, FGFR4, ANKRD12, FCHO2, H4C1, SLX9, MZT2A, SPATS2, SLC2A4RG, PLEKHG4, HNRNPUL1, LMNB1, ZNF212, SGO2, KIFC1, TMEM259, BTBD1,
GLI4, ZC3H7A, TSKU, ATP6V0A1, UCHL5, CRK, CAMTA1, KALRN, TTC32, BCL9L, TCHP, TGFBR2, GRM2, HARBI1, ZNF221, PFAS, PLEKHA1, SGO1, BANP, IL40, NFAT5, HRCT1, MYL12B, LETM1, DNTTIP1,
LMO7, IMPG1, MFAP3, LIN54, CLPP, PPA2, PIK3R3, MAF1, HYOU1, CLNS1A, BABAM1, MGRN1, IKZF5, TIMM17B, ARL4D, FOXA2, MARVELD2, HS3ST3A1, MASTL, DCAF8, TAOK3, CLCN7, NHERF2, TTC4, DERPC,
DDX23, SOX12, METAP1D, VAC14, ANKRD65, RRP7A, ZNF48, GATA2, SUPT5H, AARSD1, GART, HGH1, GPS1, RSRC2, TMEM127, C12orf76, EPHX1, INTS9, ZSWIM7, RARS2, SQSTM1, REXO4, CIDEC, E2F5, ISL2,
ATAD2, HOXD1, LAPTM4B, GJB1, ZCCHC10, SNX29, CUL9, RPS28, AKAP17A, PIK3CA, CHCHD5, SECISBP2, ZNF354A, BMF, CDK5, MYLK, CCN5, GNL3, UPK3BL1, CPN2, PHLDB1, RHOF, CDC14A, GAB2, HEATR5A,
EZH1, HOXC6, GRINA, FBLL1, U2AF2, XAB2, PHC2, CLTCL1, ZBTB20, CMPK1, CHLSN, CLUH, LFNG, RGN, VPS26B, OSBP2, TAF1B, VMP1, TMEM222, DNAJB9, ATG3, PPHLN1, RPUSD2, CRYZ, MCRIP1

Transcription factor: SLC30A9 (solute carrier family 30 member 9)
